FEN1 (Homo sapiens): relations recorded in MSigDB transcription factor motif sets

FEN1 has its expression controlled by ARNT; ETV4; FOXF2; FOXJ2; MAX; MYC; NR3C1; SOX9; SREBF1.